microRNA set: positive regulation of peptidyl-tyrosine autophosphorylation (GO:1900086)
Species: Homo sapiens
Database: miEAA, GO Annotations indirect mature

microRNAs (141):
hsa-let-7a-3p, hsa-let-7b-3p, hsa-let-7f-1-3p, hsa-miR-1-3p, hsa-miR-1-5p, hsa-miR-100-3p, hsa-miR-101-3p, hsa-miR-101-5p, hsa-miR-106a-5p, hsa-miR-106b-5p, hsa-miR-107, hsa-miR-124-3p, hsa-miR-1252-3p, hsa-miR-125a-3p, hsa-miR-125a-5p, hsa-miR-126-3p, hsa-miR-126-5p, hsa-miR-1277-5p, hsa-miR-1293, hsa-miR-133a-3p, hsa-miR-134-5p, hsa-miR-140-5p, hsa-miR-141-5p, hsa-miR-145-5p, hsa-miR-147a,
hsa-miR-150-5p, hsa-miR-15a-5p, hsa-miR-15b-5p, hsa-miR-16-1-3p, hsa-miR-16-5p, hsa-miR-17-5p, hsa-miR-181a-5p, hsa-miR-185-5p, hsa-miR-186-5p, hsa-miR-195-5p, hsa-miR-199a-3p, hsa-miR-199a-5p, hsa-miR-200b-3p, hsa-miR-200c-3p, hsa-miR-203a-3p, hsa-miR-205-3p, hsa-miR-205-5p, hsa-miR-206, hsa-miR-20a-5p, hsa-miR-20b-5p, hsa-miR-21-5p, hsa-miR-27a-5p, hsa-miR-296-5p, hsa-miR-297, hsa-miR-299-3p,
hsa-miR-29a-3p, hsa-miR-29b-3p, hsa-miR-29c-3p, hsa-miR-300, hsa-miR-302d-3p, hsa-miR-3126-5p, hsa-miR-3163, hsa-miR-320a-3p, hsa-miR-329-3p, hsa-miR-330-3p, hsa-miR-335-5p, hsa-miR-34a-5p, hsa-miR-34b-3p, hsa-miR-361-5p, hsa-miR-362-3p, hsa-miR-363-5p, hsa-miR-3646, hsa-miR-3662, hsa-miR-369-3p, hsa-miR-372-3p, hsa-miR-373-3p, hsa-miR-374a-5p, hsa-miR-374b-3p, hsa-miR-374b-5p, hsa-miR-378a-3p,
hsa-miR-381-3p, hsa-miR-383-5p, hsa-miR-3924, hsa-miR-3941, hsa-miR-410-3p, hsa-miR-423-3p, hsa-miR-424-5p, hsa-miR-4263, hsa-miR-429, hsa-miR-4483, hsa-miR-4497, hsa-miR-451b, hsa-miR-4524a-5p, hsa-miR-4524b-5p, hsa-miR-4659a-3p, hsa-miR-4659b-3p, hsa-miR-4666a-3p, hsa-miR-4719, hsa-miR-4735-5p, hsa-miR-4778-3p, hsa-miR-4789-5p, hsa-miR-495-3p, hsa-miR-497-5p, hsa-miR-503-5p, hsa-miR-504-5p,
hsa-miR-511-3p, hsa-miR-5193, hsa-miR-520g-3p, hsa-miR-520h, hsa-miR-567, hsa-miR-568, hsa-miR-5682, hsa-miR-5688, hsa-miR-5692a, hsa-miR-5692b, hsa-miR-5692c, hsa-miR-5694, hsa-miR-576-5p, hsa-miR-598-5p, hsa-miR-603, hsa-miR-646, hsa-miR-660-3p, hsa-miR-670-5p, hsa-miR-6740-5p, hsa-miR-6745, hsa-miR-6748-5p, hsa-miR-6756-5p, hsa-miR-6759-5p, hsa-miR-6766-5p, hsa-miR-6769a-5p,
hsa-miR-6769b-5p, hsa-miR-6793-5p, hsa-miR-6838-5p, hsa-miR-6870-3p, hsa-miR-6871-3p, hsa-miR-6873-5p, hsa-miR-6875-5p, hsa-miR-7-1-3p, hsa-miR-7-2-3p, hsa-miR-718, hsa-miR-8485, hsa-miR-9-5p, hsa-miR-93-5p, hsa-miR-942-3p, hsa-miR-95-5p, hsa-miR-98-3p
